PMC3188957__F4
Homo sapiens, Harmonizome dataset PFOCR Pathway Figure Associations 2024

Highest confidence network of genes influenced by CLOCK knockdown (Pathway Figure Optical Character Recognition, )

Study: PMC3188957
Link: https://pfocr.wikipathways.org/figures/PMC3188957__F4.html
Set type: pathway
Association: protein-pathway associations extracted from figures in published literature
Measurement: association by literature curation

Genes (9):
ANTXR1, CD36, CHGA, MGAT3, MIF, S100P, UGT2B10, UGT2B15, UGT2B17
